Organism: Rattus norvegicus
Source: Gene Ontology annotations
Aspect: molecular function
Evidence codes: IBA biological aspect of ancestor; IDA direct assay; IEA electronic annotation; IMP mutant phenotype; ISO sequence orthology; ISS sequence or structural similarity

Genes annotated directly (12):
- Abcb1b (ATP-binding cassette, sub-family B member 1B): enables, IBA
- Abcc1 (ATP binding cassette subfamily C member 1): enables, ISS; IEA; ISO
- Abcg2 (ATP binding cassette subfamily G member 2): enables, IDA (has input mitoxantrone) PMID:15773906; IEA
- Abcg3l3 (ATP-binding cassette, subfamily G (WHITE), member 3-like 3): enables, IEA
- Slc17a3 (solute carrier family 17 member 3): enables, IBA; IEA; ISO
- Slc19a1 (solute carrier family 19 member 1): enables, IMP (has target start location cerebrospinal fluid; has target end location choroid plexus epithelial cell) PMID:21737571
- Slc22a1 (solute carrier family 22 member 1): enables, IEA; ISO
- Slc22a6 (solute carrier family 22 member 6): enables, ISS; IEA; ISO
- Slc2a1 (solute carrier family 2 member 1): enables, IDA PMID:17064664
- Slc37a3 (solute carrier family 37, member 3): enables, IBA; IEA; ISO
- Slc47a1 (solute carrier family 47 member 1): enables, IDA PMID:17047166; IDA PMID:19004926; IEA; IBA; 1 more
- Slc47a2 (solute carrier family 47 member 2): enables, IEA

Genes annotated directly: enables, ISO (7):
Abcb1a, Abcc2, Abcc3, Abcc5, Atraid, Ralbp1, Slc43a3

Genes annotated directly: enables, ISS; ISO (4):
- Abcc4 (ATP binding cassette subfamily C member 4)
- Slc22a2 (solute carrier family 22 member 2)
- Slc22a8 (solute carrier family 22 member 8)
- Slc31a1 (solute carrier family 31 member 1)

Further genes annotated to more specific terms (10):
Abcc10, Abca8, Abca3, Ralbp1l1, Abcc6, Slc46a1, Abcb11, Ralbp1l3, LOC134480646, Abcb5

GO term: xenobiotic transmembrane transporter activity
Enables the directed movement of a xenobiotic from one side of a membrane to the other. A xenobiotic is a compound foreign to the organism exposed to it. It may be synthesized by another organism (like ampicilin) or it can be a synthetic chemical.
Identifier: GO:0042910
Parent terms: is a transmembrane transporter activity
Child terms with annotated genes: ABC-type xenobiotic transporter activity (18); methotrexate transmembrane transporter activity (2)
